# PD217198

Organism: Homo sapiens
Source: Probes & Drugs

Targets (5):
- CDK8 (cyclin dependent kinase 8): biochemical pActivity 5.5
- MAP2K2 (mitogen-activated protein kinase kinase 2): biochemical pActivity 5.5
- MAP4K2 (mitogen-activated protein kinase kinase kinase kinase 2): biochemical pActivity 5.6
- MET (MET proto-oncogene, receptor tyrosine kinase): biochemical pActivity 5.9
- PIM1 (Pim-1 proto-oncogene, serine/threonine kinase): biochemical pActivity 5.7
